Palmar hyperkeratosis
Homo sapiens, DisGeNET, all sources

UMLS: C4023710
Class: Disease or Syndrome

Score 0.1 to 0.3 (4):
- KRT6A (keratin 6A)
- ZC4H2 (zinc finger C4H2-type containing)
- SMARCAD1 (SNF2 related chromatin remodeling ATPase with DExD box 1)
- NECTIN4 (nectin cell adhesion molecule 4)

Score below 0.1, mostly text-mined (2):
- GJA1 (gap junction protein alpha 1)
- NTRK1 (neurotrophic receptor tyrosine kinase 1)
